Organism: Danio rerio
Source: ZFIN single-gene phenotypes, by affected structure or process
Aspect: biological process

Genes whose perturbation gives this phenotype (1):
- stc1l (stanniocalcin 1, like): (cellular spatiotemporal quality) WT + MO1-stc1l ZDB-PUB-150107-2

Further genes annotated to more specific terms (3):
capn12, atp1b1a, fgfr1a

Phenotype: skin development
The process whose specific outcome is the progression of the skin over time, from its formation to the mature structure. The skin is the external membranous integument of an animal. In vertebrates the skin generally consists of two layers, an outer nonsensitive and nonvascular epidermis (cuticle or skarfskin) composed of cells which are constantly growing and multiplying in the deeper, and being thrown off in the superficial layers, as well as an inner vascular dermis (cutis, corium or true skin) composed mostly of connective tissue.
Identifier: GO:0043588
Synonyms: animal skin development
Parent terms: is a animal organ development
Child terms with annotated genes: keratinocyte differentiation (2); skin morphogenesis (1)
